Organism: Mus musculus
Source: Mouse Genome Informatics, Mammalian Phenotype annotations of single-gene genotypes

Genes whose perturbation gives this phenotype (4):
- Fbxo32 (F-box protein 32): Fbxo32<tm1Glas>/Fbxo32<tm1Glas> PMID:11679633
- Lnhrt: Lnhrt<tm1.1Koho>/Lnhrt<tm1.1Koho> PMID:32792557
- Trim63 (tripartite motif-containing 63): Trim63<tm1Glas>/Trim63<tm1Glas> PMID:11679633; Trim63<tm2.1Vlcg>/Trim63<tm2.1Vlcg> PMID:19506036
- Usp19 (ubiquitin specific peptidase 19): Usp19<Gt(XG128)Byg>/Usp19<Gt(XG128)Byg> PMID:26048142

Phenotype: decreased susceptibility to induced muscular atrophy
less than expected wasting of muscle tissue after experimental manipulation (starvation, neurectomy, immobilization, etc)
Identifier: MP:0004064
Synonyms: increased resistance to induced muscular atrophy
Parent terms: is a muscular atrophy
